Organism: Homo sapiens
Source: Human Phenotype Ontology gene annotations

Genes with this phenotype in their diseases (17):
- GPR101 (G protein-coupled receptor 101): Acromegaly (ORPHA:963, very frequent)
- PKD1 (polycystin 1, transient receptor potential channel interacting): Autosomal dominant polycystic kidney disease (ORPHA:730, very rare)
- MEN1 (menin 1): Multiple endocrine neoplasia type 1 (ORPHA:652, occasional); Pituitary gigantism (ORPHA:99725, very frequent)
- PKD2 (polycystin 2, transient receptor potential cation channel): Autosomal dominant polycystic kidney disease (ORPHA:730, very rare)
- AIP (AHR interacting HSP90 co-chaperone): Pituitary gigantism (ORPHA:99725, very frequent); Acromegaly (ORPHA:963, very frequent); growth hormone secreting pituitary adenoma 1 (OMIM:102200)
- CDKN1B (cyclin dependent kinase inhibitor 1B): Multiple endocrine neoplasia type 1 (ORPHA:652, occasional); Multiple endocrine neoplasia type 4 (ORPHA:276152, frequent)
- ALG9 (ALG9 alpha-1,2-mannosyltransferase): Autosomal dominant polycystic kidney disease (ORPHA:730, very rare)
- GNAS (GNAS complex locus): pituitary adenoma 3 (OMIM:617686)
- PRKAR1A (protein kinase cAMP-dependent type I regulatory subunit alpha): Carney complex (ORPHA:1359, frequent)
- GANAB (glucosidase II alpha subunit): Autosomal dominant polycystic kidney disease (ORPHA:730, very rare)
- PDE11A (phosphodiesterase 11A): Carney complex (ORPHA:1359, frequent)
- BICC1 (BicC family RNA binding protein 1): Autosomal dominant polycystic kidney disease (ORPHA:730, very rare)
- NEK8 (NIMA related kinase 8): Autosomal dominant polycystic kidney disease (ORPHA:730, very rare)
- IFT140 (intraflagellar transport 140): Autosomal dominant polycystic kidney disease (ORPHA:730, very rare)
- CDKN2B (cyclin dependent kinase inhibitor 2B): Multiple endocrine neoplasia type 1 (ORPHA:652, occasional)
- ALG5 (ALG5 dolichyl-phosphate beta-glucosyltransferase): Autosomal dominant polycystic kidney disease (ORPHA:730, very rare)
- DNAJB11 (DnaJ heat shock protein family (Hsp40) member B11): Autosomal dominant polycystic kidney disease (ORPHA:730, very rare)

Phenotype: Pituitary growth hormone cell adenoma
A type of pituitary adenoma that produces growth hormone.
Identifier: HP:0011760
Synonyms: Pituitary somatotropinoma
Parent terms: is a Pituitary adenoma
